# CBX3 (chromobox 3) (part 5 of 5)

Organism: Homo sapiens
Source: GTRD 20.06
Method: at least one ChIP-seq meta-cluster of the factor in the promoter, -1000 to +100 bp from the transcription start site

Bound genes, continued:
RNU6-700P, RNU6-710P, RNU6-740P, RNU6-743P, RNU6-769P, RNU6-777P, RNU6-808P, RNU6-810P, RNU6-812P, RNU6-819P, RNU6-821P, RNU6-826P, RNU6-82P, RNU6-833P, RNU6-838P, RNU6-869P, RNU6-877P, RNU6-881P, RNU6-882P, RNU6-885P, RNU6-910P, RNU6-924P, RNU6-926P, RNU6-92P, RNU6-949P,
RNU6-94P, RNU6-964P, RNU6ATAC, RNU6ATAC39P, RNU6ATAC8P, RNU7-1, RNU7-120P, RNU7-124P, RNU7-148P, RNU7-159P, RNU7-175P, RNU7-27P, RNU7-38P, RNU7-4P, RNU7-59P, RNU7-90P, RNU7-94P, RNVU1-14, RNVU1-15, RNVU1-19, RNVU1-21, RNVU1-27, RNVU1-28, RNVU1-2A, RNVU1-3,
RNVU1-31, RNVU1-34, RNVU1-4, RNVU1-6, RNY1P2, RNY3P11, RNY3P14, RNY4, RNY4P16, RO60, ROBO1, ROBO2, ROBO3, ROCK1, ROCK1P1, RP2, RP9P, RPA2, RPA3, RPAP1, RPAP3, RPF1, RPF2, RPGR, RPGRIP1L,
RPH3A, RPL10, RPL10A, RPL10L, RPL10P12, RPL10P13, RPL10P15, RPL11, RPL12, RPL12P36, RPL12P5, RPL13AP17, RPL13P10, RPL13P2, RPL13P4, RPL14, RPL15, RPL15P11, RPL17P20, RPL17P21, RPL17P37, RPL17P41, RPL18, RPL18A, RPL18AP12,
RPL18P10, RPL18P8, RPL19, RPL19P21, RPL21P104, RPL21P116, RPL21P25, RPL21P29, RPL21P49, RPL21P60, RPL21P7, RPL21P91, RPL21P98, RPL22, RPL22L1, RPL22P19, RPL23, RPL23A, RPL23AP27, RPL23AP42, RPL23AP61, RPL23AP77, RPL23AP79, RPL23AP82, RPL23P2,
RPL24, RPL26L1, RPL26L1-AS1, RPL26P18, RPL26P28, RPL26P32, RPL27, RPL27A, RPL27AP2, RPL27P4, RPL29, RPL30P16, RPL30P3, RPL31, RPL31P35, RPL31P61, RPL32, RPL32P27, RPL32P3, RPL32P32, RPL34, RPL34-DT, RPL34P10, RPL34P21, RPL34P5,
RPL34P8, RPL35, RPL35A, RPL35AP18, RPL35AP22, RPL35P5, RPL36, RPL36A, RPL36A-HNRNPH2, RPL36AL, RPL36AP27, RPL36AP35, RPL36AP46, RPL36AP48, RPL36P7, RPL37, RPL37A, RPL37P25, RPL38, RPL39L, RPL3L, RPL41, RPL41P2, RPL5, RPL5P5,
RPL6, RPL6P25, RPL6P28, RPL6P7, RPL7, RPL7AP32, RPL7AP33, RPL7AP36, RPL7AP40, RPL7AP41, RPL7AP57, RPL7AP70, RPL7AP77, RPL7AP78, RPL7AP81, RPL7AP83, RPL7L1, RPL7L1P8, RPL7L1P9, RPL7P25, RPL7P3, RPL7P36, RPL7P4, RPL7P53, RPL8,
RPL8P2, RPL9P33, RPLP0, RPLP0P4, RPLP1P13, RPLP2, RPN2, RPP14, RPP25L, RPP30, RPP38-DT, RPP40, RPRD1A, RPS10, RPS10-NUDT3, RPS12, RPS12P13, RPS13, RPS14, RPS15, RPS15A, RPS15AP31, RPS17, RPS17P10, RPS17P6,
RPS18, RPS18P11, RPS19BP1, RPS2, RPS20, RPS21P5, RPS24, RPS25, RPS25P3, RPS25P7, RPS26, RPS27AP5, RPS27L, RPS29, RPS29P25, RPS29P4, RPS2P1, RPS2P23, RPS2P3, RPS2P36, RPS2P37, RPS2P38, RPS2P47, RPS2P49, RPS3A,
RPS3AP37, RPS3AP8, RPS4XP20, RPS4XP7, RPS6, RPS6KA2, RPS6KB2, RPS6KC1, RPS6P1, RPS6P17, RPS6P22, RPS7, RPS7P3, RPS8, RPSAP11, RPSAP17, RPSAP2, RPSAP25, RPSAP31, RPSAP6, RPSAP64, RPTN, RPTOR, RPUSD1, RPUSD2,
RPUSD4, RRAD, RRAGA, RRAGB, RRAGC, RRAGC-DT, RRAS2, RREB1, RRM1, RRM2, RRM2B, RRP1, RRP12, RRP15, RRP1B, RRP8, RRP9, RRS1, RRS1-DT, RSAD1, RSAD2, RSBN1, RSBN1L, RSF1, RSL1D1,
RSL24D1, RSPH14, RSPO2, RSRC2, RSRP1, RSU1, RTBDN-AS1, RTEL1, RTEL1-TNFRSF6B, RTF1, RTKN, RTL10, RTN1, RTN2, RTN4, RTN4IP1, RTN4R, RTRAF, RTTN, RUBCN, RUFY1, RUFY2, RUFY4, RUMY1, RUNX1T1,
RUSC1, RUSC2, RUVBL1-AS1, RUVBL2, RWDD1, RXRB, RXYLT1, RYR1, RYR2, RYR3, S100A10, S100A11, S100A13, S100A14, S100A2, S100A3, S100A4, S100A6, S100PBP, S100Z, S1PR2, SAAL1, SACK1A, SACK1D, SACK1F,
SACK1G, SACK1H, SACM1L, SAE1, SAFB, SAGE1, SALL2, SALRNA3, SAMD10, SAMD11, SAMD12, SAMD14, SAMD15, SAMD3, SAMD4A, SAMD8, SAMMSON, SAMSN1, SAMSN1-AS1, SAMTOR, SANBR, SAP130, SAP30BP, SAPCD2, SAR1B,
SARAF, SARS2, SART3, SASH1, SASS6, SAT1, SAT1-DT, SATB1, SATB2, SAV1, SAXO1, SAXO2, SAXO5, SAXO6, SAYSD1, SBDSP1, SBF2, SBF2-AS1, SBK2, SBNO1-AS1, SBNO2, SBSPON, SC5D, SCAF11, SCAF4,
SCAI, SCAMP1, SCAMP1-AS1, SCAMP2, SCAMP3, SCAMP4, SCAMP5, SCAND1, SCAND3, SCAP, SCAPER, SCARB1, SCARB2, SCARF2, SCARNA16, SCARNA18B, SCARNA7, SCARNA9, SCAT1, SCAT8, SCD, SCFD2, SCFD2-AS1, SCG2, SCG3,
SCGB1D2, SCGB2B2, SCGN, SCHIP1, SCIN, SCLT1, SCLY, SCMH1, SCN1A, SCN2A, SCN3B, SCN4B, SCN5A, SCN8A, SCN9A, SCNN1A, SCO2, SCP2, SCPEP1, SCRN2, SCRT1, SCTR-AS1, SCUBE1-AS1, SCUBE2, SCYL2,
SCYL3, SDAD1, SDC2, SDCBP, SDCCAG8, SDE2, SDF2L1, SDF4, SDHAF3, SDHAP1, SDHAP2, SDHAP3, SDHAP4, SDHB, SDK1, SDK2, SDR39U1, SDR42E2, SDSL, SEC11A, SEC13, SEC14L1, SEC14L2, SEC16A, SEC1P,
SEC22B, SEC22C, SEC23A, SEC23A-AS1, SEC23IP, SEC24A, SEC24C, SEC24D, SEC31A, SEC31B, SEC61A2, SEC62, SEC63, SECISBP2L, SEL1L3, SELENBP1, SELENOH, SELENOI, SELENOK, SELENOOLP, SELENOP, SELENOT, SELENOW, SELL, SELPLG,
SEM1, SEMA3A, SEMA3B, SEMA3C, SEMA3D, SEMA3E, SEMA4A, SEMA4B, SEMA4G, SEMA6A, SEMA6B, SEMA6C, SEMA6D, SENP1, SENP2, SENP5, SEPHS1, SEPHS1P2, SEPSECS, SEPTIN1, SEPTIN11, SEPTIN4, SEPTIN4-AS1, SEPTIN5, SEPTIN7,
SEPTIN7P13, SEPTIN7P15, SEPTIN7P2, SEPTIN7P9, SEPTIN8, SEPTIN9, SEPTIN9-DT, SERAC1, SERBP1, SERF2, SERHL, SERINC2, SERINC4, SERP1, SERPINA3, SERPINB1, SERPINB7, SERPINB9, SERPIND1, SERPINH1, SERPINI1, SERPINI2, SERTAD2, SESN1, SESN2,
SESN3, SESTD1, SET, SETD1A, SETD2, SETD4, SETD5, SETD9, SETDB1, SETDB2, SETMAR, SETX, SEZ6, SEZ6L2, SF3A1, SF3A2, SF3A3, SF3B1, SF3B3, SF3B5, SF3B6, SFI1, SFMBT1, SFPQ, SFR1,
SFRP5, SFSWAP, SFT2D2, SFT2D3, SFTA2, SFTA3, SFXN2, SFXN4, SGCA, SGCE, SGK1, SGK3, SGMS1, SGMS2, SGO1, SGO2, SGPP1, SGSH, SGSM1, SGSM2, SGSM3, SGTA, SH2B1, SH2B2, SH2B3,
SH2D2A, SH2D3A, SH2D5, SH2D6, SH3BP2, SH3BP5, SH3BP5L, SH3D19, SH3GL1, SH3GL2, SH3PXD2B, SH3RF2, SH3TC2, SH3TC2-DT, SH3YL1, SHC1, SHD, SHE, SHF, SHFL, SHISA4, SHISA5, SHISAL2A, SHKBP1, SHLD1,
SHLD2, SHLD3, SHMT1, SHOC1, SHOC2, SHOX2, SHPRH, SHROOM1, SHROOM3, SIAE, SIAH2, SIDT1, SIDT2, SIGIRR, SIGLEC15, SIGLECL1, SIGMAR1, SIK2, SIK3, SIKE1, SIL1, SIMC1, SIN3B, SIPA1, SIPA1L1,
SIPA1L2, SIRAL1, SIRAL2, SIRT1, SIRT4, SIRT6, SIRT7, SIVA1, SKA2, SKAP1-AS2, SKAP2, SKIC3, SKIC8, SKIL, SKOR1-AS1, SKP1, SKP2, SLAMF1, SLAMF6, SLAMF8, SLBP, SLC11A2, SLC12A1, SLC12A2, SLC12A2-DT,
SLC12A4, SLC12A5, SLC12A6, SLC12A8, SLC12A9, SLC12A9-AS1, SLC13A3, SLC13A5, SLC14A1, SLC15A4, SLC16A1, SLC16A12-AS1, SLC16A13, SLC16A3, SLC16A5, SLC16A6, SLC16A7, SLC16A9, SLC17A3, SLC17A4, SLC17A5, SLC18B1, SLC19A1, SLC19A2, SLC1A2,
SLC1A2-AS1, SLC1A3, SLC1A5, SLC1A6, SLC20A2, SLC22A1, SLC22A14, SLC22A2, SLC22A23, SLC22A25, SLC22A4, SLC22A5, SLC22A8, SLC24A1, SLC25A1, SLC25A10, SLC25A12, SLC25A13, SLC25A16, SLC25A18, SLC25A20, SLC25A21-AS1, SLC25A23, SLC25A24, SLC25A25,
SLC25A26, SLC25A27, SLC25A28, SLC25A3, SLC25A32, SLC25A35, SLC25A36, SLC25A37, SLC25A39, SLC25A4, SLC25A40, SLC25A42, SLC25A45, SLC25A46, SLC25A5, SLC25A5-AS1, SLC25A51, SLC26A1, SLC26A10P, SLC26A11, SLC26A4, SLC26A7, SLC26A8, SLC27A4, SLC27A5,
SLC28A1, SLC28A2-AS1, SLC29A1, SLC29A3, SLC2A10, SLC2A13, SLC2A14, SLC2A2, SLC2A3, SLC2A4, SLC2A5, SLC2A8, SLC30A10, SLC30A6, SLC30A6-DT, SLC30A9, SLC33A1, SLC33A2, SLC35A1, SLC35A3, SLC35A4, SLC35A5, SLC35B1, SLC35D2, SLC35D4,
SLC35F2, SLC35F5, SLC35G2, SLC36A1, SLC36A4, SLC37A1, SLC37A3, SLC37A4, SLC38A1, SLC38A2, SLC38A2-AS1, SLC38A4, SLC38A4-AS1, SLC38A5, SLC38A6, SLC38A7, SLC38A9, SLC39A1, SLC39A10, SLC39A11, SLC39A13, SLC39A13-AS1, SLC39A14, SLC39A3, SLC39A6,
SLC39A8, SLC39A9, SLC3A2, SLC40A1, SLC41A1, SLC41A3, SLC43A1, SLC43A3, SLC44A1, SLC44A3, SLC44A3-AS1, SLC45A3, SLC45A4, SLC45A4-AS1, SLC46A3, SLC47A1, SLC47A1P1, SLC48A1, SLC49A4, SLC4A1AP, SLC4A1APP2, SLC4A2, SLC4A5, SLC4A8, SLC4A8-AS1,
SLC50A1, SLC51A, SLC5A2, SLC5A3, SLC60A1, SLC60A2, SLC60A2-DT, SLC66A1, SLC66A3, SLC67A1, SLC68A1, SLC6A1, SLC6A15, SLC6A4, SLC6A6, SLC71A2, SLC71A3P, SLC7A1, SLC7A11, SLC7A13, SLC7A14, SLC7A5, SLC7A5P1, SLC7A6, SLC7A6OS,
SLC7A7, SLC7A8, SLC7A9, SLC8A1, SLC8A2, SLC8B1, SLC9A1, SLC9A3-OT1, SLC9A8, SLC9B1, SLC9B2, SLC9C2, SLCO1B3, SLCO2B1, SLCO4A1, SLF2, SLFN11, SLFN13, SLIRP-OT1, SLIT3, SLITRK3, SLMAP, SLTM, SLU7, SLX4IP,
SLX9, SMAD1, SMAD2, SMAD3, SMAD4, SMAD6, SMAP2, SMARCA2, SMARCA5, SMARCAD1, SMARCAD1-DT, SMARCC1, SMARCC2, SMARCD1, SMARCD2, SMARCD3, SMBD1P, SMC1A, SMC1B, SMC3, SMC4, SMCHD1, SMCO2, SMCO4, SMCP,
SMCR5, SMG1, SMG1P1, SMG1P3, SMG1P5, SMG5, SMG6, SMG7, SMG7-AS1, SMG8, SMIM1, SMIM12, SMIM13, SMIM14, SMIM14-DT, SMIM18, SMIM19, SMIM2-AS1, SMIM29, SMIM31, SMIM5, SMIM7, SMPD2, SMPD3, SMPD4,
SMPD4BP, SMPD4P1, SMR3B, SMU1, SMUG1, SMUG1-AS1, SMYD2, SMYD3, SNAI1, SNAI3, SNAP23, SNAP25, SNAP25-AS1, SNAP29, SNAP47, SNAP91, SNAPC2, SNAPC4, SNAPC5, SNCAIP, SNCAIP-AS3, SNCB, SND1, SNF8, SNHG1,
SNHG11, SNHG12, SNHG16, SNHG17, SNHG20, SNHG21, SNHG25, SNHG28, SNHG29, SNHG3, SNHG32, SNHG33, SNHG5, SNHG7, SNIP1, SNN, SNORA11F, SNORA13, SNORA16A, SNORA21, SNORA25, SNORA2A, SNORA32, SNORA4, SNORA40,
SNORA50C, SNORA53, SNORA57, SNORA60, SNORA62, SNORA63, SNORA63B, SNORA70D, SNORA70G, SNORA74B, SNORA75B, SNORA78, SNORD101, SNORD104, SNORD114-14, SNORD114-15, SNORD114-22, SNORD114-23, SNORD114-24, SNORD114-28, SNORD114-30, SNORD115-3, SNORD116-20, SNORD116-26, SNORD118,
SNORD124, SNORD12C, SNORD13, SNORD13P3, SNORD14D, SNORD14E, SNORD18A, SNORD2, SNORD25, SNORD26, SNORD27, SNORD29, SNORD42A, SNORD45C, SNORD46, SNORD48, SNORD49A, SNORD4A, SNORD4B, SNORD54, SNORD55, SNORD6, SNORD66, SNORD82, SNORD95,
SNRK, SNRNP200, SNRNP25, SNRNP27, SNRNP35, SNRNP48, SNRNP70, SNRPA, SNRPA1, SNRPA1-DT, SNRPB, SNRPB2, SNRPC, SNRPD1, SNRPD2, SNRPD3, SNRPE, SNRPEP9, SNRPF, SNRPF-DT, SNRPGP18, SNRPGP19, SNRPN, SNTB1, SNTG1,
SNUPN, SNW1, SNX1, SNX10, SNX12, SNX13, SNX14, SNX18, SNX19, SNX2, SNX24, SNX25, SNX25P1, SNX29, SNX29P2, SNX3, SNX30, SNX30-DT, SNX31, SNX32, SNX4, SNX5, SNX8, SOAT1, SOCS2,
SOCS2-AS1, SOCS3-DT, SOCS5, SOD2, SOHLH2, SON, SORBS1, SORBS2, SORBS2-AS1, SORBS3, SORD, SORD2P, SORL1, SORT1, SOS1, SOSTDC1, SOX1, SOX2-OT, SOX30, SOX5, SOX6, SOX9-AS1, SP100, SP140L, SP3,
SP4, SP5, SP8, SP9, SPACA5, SPACA9, SPAG1, SPAG4, SPAG5, SPAG7, SPARC, SPART, SPAST, SPATA2, SPATA20, SPATA24, SPATA31H1, SPATA32, SPATA41, SPATC1, SPATS2, SPATS2L, SPC24, SPCS2, SPDL1,
SPECC1, SPECC1L, SPEF1, SPEG, SPG11, SPG21, SPHK1, SPHK2, SPI1, SPIDR, SPIN2B, SPIN4, SPINDOC, SPINT2, SPINT4, SPIRE1, SPIRE2, SPMIP10, SPMIP6, SPMIP8, SPNS1, SPO11, SPOCD1, SPOCK2, SPON2,
SPOP, SPOUT1, SPPL3, SPRED1, SPRED2, SPRING1, SPRR2D, SPRR2E, SPRR4, SPRTN, SPRY1, SPRYD4, SPRYD7, SPTA1, SPTAN1, SPTBN1, SPTBN2, SPTBN4, SPTLC1, SPTSSB, SPTY2D1, SQLE, SQSTM1, SRA1, SRBD1,
SRC, SRCIN1, SRD5A3, SRD5A3-AS1, SREBF1, SREBF2, SREK1, SREK1IP1, SRF, SRFBP1, SRGAP2, SRGAP3-AS4, SRI, SRP19, SRP54, SRP68, SRP72, SRP72P2, SRP9, SRPK1, SRPRA, SRPRB, SRPX2, SRR, SRRM1,
SRRM2, SRRM2-AS1, SRRM3, SRRM5, SRSF1, SRSF10, SRSF11, SRSF5, SRSF6, SRSF7, SRSF8, SRSF9, SRXN1, SS18, SS18L2, SSBL5P, SSBP1, SSBP2, SSBP4, SSH2, SSMEM1, SSNA1, SSPOP, SSR1, SSR3,
SSU72P1, SSUH2, SSX2IP, SSX9P, ST18-AS3, ST20, ST20-MTHFS, ST3GAL1, ST3GAL2, ST3GAL4, ST6GAL1, ST6GALNAC1, ST6GALNAC4P1, ST6GALNAC6, ST7-AS1, ST7-OT4, ST7L, ST8SIA6, ST8SIA6-AS1, STAB2, STAG1, STAG1-DT, STAG2, STAG3, STAG3L4,
STAG3L5P, STAM, STAM-DT, STAM2, STAMBP, STAMBPL1, STAP2, STAR, STARD10, STARD3NL, STAT1, STAT3, STAT4-AS1, STAT5A, STAT5B, STAT6, STAU1, STAU2, STAU2-AS1, STC2, STEAP1, STEAP1B-AS1, STEAP2, STEAP2-AS1, STEEP1,
STIL, STIM1, STIM2, STIM2-AS1, STK10, STK16, STK17A, STK17B, STK25, STK3, STK32A, STK33, STK38L, STK40, STKLD1, STMN3, STMND1, STMP1, STN1, STOM, STOML1, STOML2, STON2, STPG1, STRA6,
STRADA, STRBP, STRIP1, STRN, STRN3, STT3A, STT3A-AS1, STUB1, STUM, STX10, STX12, STX16, STX16-NPEPL1, STX17, STX18, STX18-AS1, STX1A, STX1B, STX2, STX3, STX4, STX8, STXBP1, STXBP2, STXBP3,
STXBP4, STXBP5, STXBP5-AS1, STXBP5L, STYK1, STYXL1, SUB1, SUCO, SUDS3, SUGCT, SUGCT-AS1, SUGP2, SUGT1P3, SUGT1P4-STRA6LP, SUGT1P4-STRA6LP-CCDC180, SULF1, SULF2, SULT6B1, SUMF2, SUMO1, SUMO2, SUMO2P12, SUMO2P19, SUMO3, SUN1,
SUN3, SUN5, SUOX, SUPT20H, SUPT3H, SUPT4H1, SUPT5H, SUPT6H, SUPT7L, SURF4, SURF6, SUSD1, SV2C, SVBP, SVIL, SVIL-AS1, SVIP, SVOP, SVOPL, SWI5, SWSAP1, SYAP1, SYBU, SYCE2, SYCP2,
SYCP2L, SYDE1, SYF2, SYF2P2, SYMPK, SYN1, SYN2, SYNE1, SYNE2, SYNE3-AS1, SYNGAP1, SYNGR2, SYNGR3, SYNGR4, SYNJ1, SYNPO2, SYNPO2L, SYNRG, SYPL1, SYPL1P2, SYS1, SYS1-DBNDD2, SYT1, SYT12, SYT17,
SYT3, SYT5, SYT7, SYTL1, SYTL2, SYVN1, SZRD1, TACC2, TACC3, TACO1, TACR2, TADA2A, TAF15, TAF1A, TAF1A-AS1, TAF1C, TAF1D, TAF2, TAF4, TAF5, TAF5L, TAF6, TAF8, TAFA2, TAFA4,
TAGAP, TAGAP-AS1, TAGLN2, TALDO1, TAMM41, TANC2, TANGO2, TANK, TAOK1, TAOK2, TAOK3, TAP1, TAP2, TAPT1, TARBP1, TARBP2, TARDBP, TARM1, TARS2, TAS1R1, TAS2R2, TASOR, TASOR2, TASP1, TATDN1,
TATDN2, TATDN3, TAX1BP1, TBC1D10A, TBC1D12, TBC1D13, TBC1D14, TBC1D15, TBC1D19, TBC1D2, TBC1D20, TBC1D25, TBC1D28, TBC1D2B, TBC1D32, TBC1D5, TBC1D8, TBC1D8B, TBC1D9B, TBCCD1, TBCD, TBCEL, TBCK, TBK1, TBKBP1,
TBL1X, TBL1XR1, TBL2, TBL3, TBP, TBPL1, TBX1, TBX10, TBX18, TBX2, TBX3, TBX3-AS1, TBX6, TBXAS1, TCAIM, TCAM1P, TCEA1, TCEANC2, TCERG1, TCERG1L, TCF12, TCF24, TCF25, TCF3, TCF4,
TCF7, TCF7L1, TCF7L1-IT1, TCFL5, TCHH, TCHP, TCIRG1, TCN2, TCP11, TCP11L1, TCP11L2, TCTN1, TCTN3, TDG, TDP2, TDRD1, TDRD10, TDRD12, TDRD3, TDRD5, TDRD7, TDRKH, TDRKH-AS1, TEAD4, TEC,
TECR, TECRP2, TEDC1, TEF, TEFM, TEKT4P2, TELO2, Telomerase-vert, TEMN3-AS1, TEN1, TEN1-CDK3, TENM4, TENM4-AS1, TENT2, TENT4A, TENT5A, TEPSIN, TERB2, TERC, TERF1, TES, TESC, TESMIN, TESPA1, TET1,
TEX11, TEX14, TEX14BP, TEX15, TEX19, TEX2, TEX261, TEX28, TEX30, TEX35, TEX38, TEX41, TEX50, TFB1M, TFB2M, TFB2MP1, TFCP2, TFCP2L1, TFDP2, TFE3, TFEB, TFEC, TFG, TFPI2, TFPT,
TFR2, TFRC, TG, TGFB1I1, TGFB2, TGFB2-OT1, TGFB3, TGFBI, TGFBR1, TGIF1, TGM2, TGOLN2, TGS1, THADA, THAP1, THAP11, THAP2, THAP7, THAP7-AS1, THBS3-AS1, THBS4-AS1, THEM4, THG1L, THNSL1, THNSL2,
THOC1, THOC2, THOC5, THPO, THRB, THSD4, THSD4-AS1, THSD7A, THUMPD1, THUMPD2, THUMPD3, THUMPD3-AS1, TIA1, TIAF1, TIALD, TICAM2, TICRR, TIGD1, TIGD2, TIGD5, TIGD6, TIGD7, TIGIT, TIMCC, TIMD4,
TIMM13, TIMM17A, TIMM22, TIMM29, TIMM44, TIMM9, TINCR, TINF2, TIPARP, TIPE1, TIPE3, TIPIN, TIPRL, TIRAP, TJAP1, TJP1, TJP3, TK1, TK2, TKFC, TKT, TKTL1, TLCD3B, TLCD4, TLCD4-RWDD3,
TLCD5, TLE1, TLE2, TLE3, TLE5, TLE6, TLK2, TLK2P2, TLL1, TLL2, TLR1, TLR5, TM2D1, TM2D2, TM2D3, TM4SF1, TM4SF18, TM4SF19, TM4SF19-AS1, TM4SF20, TM4SF4, TM6SF1, TM7SF3, TM9SF1, TM9SF2,
TM9SF3, TM9SF4, TMA16, TMA7B, TMBIM1, TMBIM4, TMBIM6, TMC1, TMC4, TMC5, TMC5-AS1, TMC6, TMC7, TMC8, TMCC1, TMCC1-DT, TMCC2, TMCC3, TMCO1, TMED1, TMED10, TMED2, TMED3, TMED7, TMED7-TICAM2,
TMEFF1, TMEM101, TMEM106B, TMEM106C, TMEM108, TMEM109-DT, TMEM116, TMEM120A, TMEM120B, TMEM121, TMEM121B, TMEM123, TMEM125, TMEM126A, TMEM126B, TMEM127, TMEM128, TMEM129, TMEM130, TMEM132A, TMEM132E, TMEM134, TMEM135, TMEM138, TMEM140,
TMEM143, TMEM144, TMEM145, TMEM147, TMEM147-AS1, TMEM14B, TMEM14B-DT, TMEM161A, TMEM164, TMEM165, TMEM167B, TMEM168, TMEM170A, TMEM170B, TMEM175, TMEM179B, TMEM181, TMEM183A, TMEM184A, TMEM185A, TMEM186, TMEM191A, TMEM191C, TMEM196, TMEM198,
TMEM200A, TMEM203, TMEM204, TMEM205, TMEM208, TMEM209, TMEM218, TMEM219, TMEM220, TMEM221, TMEM222, TMEM229B, TMEM231, TMEM232, TMEM234, TMEM242, TMEM243, TMEM248, TMEM259, TMEM26, TMEM263, TMEM263-DT, TMEM266, TMEM268, TMEM272,
TMEM273, TMEM30A-DT, TMEM38A, TMEM38B, TMEM39A, TMEM40, TMEM41A, TMEM43, TMEM44, TMEM45B, TMEM50A, TMEM52B, TMEM59, TMEM62, TMEM63A, TMEM63B, TMEM63C, TMEM64, TMEM65, TMEM68, TMEM69, TMEM70, TMEM79, TMEM80, TMEM82,
TMEM87A, TMEM9, TMEM97, TMIGD3, TMLHE, TMOD2, TMPO, TMPO-AS1, TMPPE, TMPRSS11D, TMPRSS11F, TMPRSS12, TMPRSS13, TMPRSS15, TMPRSS4, TMPRSS6, TMSB4X, TMSB4XP4, TMTC1, TMTC2, TMTC3, TMX3, TMX4, TNFAIP2, TNFAIP3,
TNFAIP8, TNFRSF10A, TNFRSF10A-DT, TNFRSF10B, TNFRSF10C, TNFRSF11B, TNFRSF1A, TNFRSF1B, TNFRSF21, TNFRSF8, TNFSF11, TNFSF12, TNFSF12-TNFSF13, TNFSF15, TNFSF9, TNIK, TNIP1, TNIP2, TNK2, TNKS, TNNT1, TNNT2, TNPO1, TNPO2, TNPO3,
TNRC18, TNRC6A, TNRC6C, TNRC6C-AS1, TNS1, TNS2, TNS3, TNS4, TOB2, TOE1, TOGARAM2, TOLLIP, TOM1L1, TOMM20P2, TOMM22, TOMM22P6, TOMM40L, TOMM5, TOMM70, TONSL, TOP1, TOP1MT, TOP2A, TOP3A, TOP3B,
TOP6BL, TOPBP1, TOR1A, TOR1AIP1, TOR1AIP2, TOR2A, TOX4, TP53, TP53AIP1, TP53BP1, TP53BP2, TP53I11, TP53I13, TP53INP1, TP53RK, TP53TG1, TP53TG5, TP73, TPD52, TPD52L1, TPD52L2, TPGS2, TPH2, TPI1P2, TPK1,
TPM3, TPM3P9, TPM4, TPP1, TPP2, TPPP3, TPRG1, TPRKB, TPRN, TPST1, TPTE, TPTEP1, TRA2A, TRA2B, TRABD, TRADD, TRAF3IP2, TRAF4, TRAF5, TRAF6, TRAJ16, TRAJ7, TRAK1, TRAM1, TRAM2,
TRAM2-AS1, TRAPPC10, TRAPPC11, TRAPPC12, TRAPPC13, TRAPPC14, TRAPPC3, TRAPPC4, TRAPPC5, TRAPPC6B, TRAPPC8, TRAPPC9, TRAV12-1, TRBD1, TRBJ1-1, TRBV14, TRBV2, TRBV20-1, TRBV29-1, TRBV8-1, TRDMT1, TRDN-AS1, TREX1, TREX2, TRG-AS1,
TRGV1, TRGV7, TRGV8, TRGV9, TRGVB, TRHDE, TRIB1, TRIB2, TRIL, TRIM14, TRIM15, TRIM16, TRIM21, TRIM23, TRIM24, TRIM25, TRIM26, TRIM28, TRIM29, TRIM3, TRIM32, TRIM33, TRIM35, TRIM36, TRIM39,
TRIM4, TRIM41, TRIM44, TRIM45, TRIM46, TRIM52, TRIM55, TRIM56, TRIM58, TRIM59, TRIM59-IFT80, TRIM68, TRIM69, TRIM7, TRIM8, TRIM9, TRIO, TRIP11, TRIP12, TRIP13, TRIP4, TRIQK, TRIR, TRMT1, TRMT10B,
TRMT10C, TRMT112P8, TRMT13, TRMT2A, TRMT2B, TRMT44, TRMT5, TRMT6, TRMT61B, TRMU, TRNP1, TRNT1, TRPA1, TRPC2, TRPC6P10, TRPC6P8, TRPM3, TRPM4, TRPM7, TRPS1, TRPV2, TRPV4, TRUB1, TSC1, TSC22D2,
TSEN15, TSEN2, TSEN54, TSGA10, TSHR, TSKU, TSKU-AS1, TSLIG1, TSLIG3B, TSLP, TSN, TSNARE1, TSPAN1, TSPAN10, TSPAN12, TSPAN13, TSPAN18, TSPAN19, TSPAN3, TSPAN4, TSPAN8, TSPEAR-AS1, TSPO, TSPOAP1, TSPYL1,
TSPYL6, TSR1, TSR2, TSR3, TSSK1B, TSSK3, TSSK6, TSTD2, TSTD3, TTBK2, TTC1, TTC12, TTC13, TTC14, TTC14-DT, TTC16, TTC17, TTC19, TTC21A, TTC21B, TTC22, TTC23, TTC23L, TTC23L-AS1, TTC24,
TTC28, TTC32, TTC33, TTC39A, TTC39A-AS1, TTC4, TTC5, TTC7A, TTC8, TTF2, TTI2, TTL, TTLL1, TTLL11, TTLL12, TTLL13, TTLL3, TTLL4, TTLL5, TTLL6, TTLL7, TTLL9, TTPA, TTPAL, TTYH1,
TTYH2, TTYH3, TUBA1B, TUBA1C, TUBA3FP, TUBA4A, TUBAL3, TUBB4B, TUBB8P1, TUBB8P8, TUBGCP3, TUBGCP5, TUFM, TUFMP1, TUFT1, TULP2, TULP4, TUSC3, TUT1, TUT4, TVP23B, TVP23CP3, TXLNA, TXN, TXN2,
TXNDC11, TXNDC12, TXNDC15, TXNDC17, TXNDC9, TXNIP, TXNL1, TXNL4B, TXNRD1, TXNRD2, TYK2, TYMS, TYROBP, TYW1B, TYW2, TYW3, U2AF2, U2SURP, U2SURP-AS1, U2SURPP1, U3, U8, UACA, UAP1, UAP1L1,
UBA1, UBA52, UBA6, UBA6-DT, UBAC1, UBAC2-AS1, UBALD1, UBALD2, UBAP2, UBAP2L, UBASH3A, UBASH3B, UBC, UBE2B, UBE2D3, UBE2D4, UBE2E1, UBE2E3, UBE2F, UBE2F-SCLY, UBE2G2, UBE2I, UBE2L3, UBE2L6, UBE2M,
UBE2N, UBE2O, UBE2Q1, UBE2Q2, UBE2Q2P1, UBE2Q2P13, UBE2R2-AS1, UBE2S, UBE2T, UBE2V1, UBE2V1P10, UBE2V1P4, UBE2V2, UBE3A, UBE3B, UBE3C, UBE3D, UBE4A, UBE4B, UBFD1, UBIAD1, UBL4A, UBN2, UBOX5, UBP1,
UBQLN4, UBR1, UBR2, UBR3, UBR4, UBR5, UBTF, UBXN11, UBXN2A, UBXN2B, UBXN4, UBXN6, UBXN7, UBXN7-AS1, UBXN8, UCHL1, UCHL5, UCK1, UCK2, UCKL1, UCP2, UFC1, UFD1, UFD1-AS1, UFL1,
UFSP1, UFSP2, UGCG, UGGT1, UGT2A2, UHMK1, UIMC1, ULBP2, ULK2, ULK3, ULK4, UMLILO, UMPS, UNC13A, UNC13C, UNC13D, UNC45A, UNC5CL, UNC79, UNC80, UNC93B1, UNK, UNKL, UNKL-AS1, UPB1,
UPF2, UPF3A, UPK1B, UPK2, UPP2, UQCC1, UQCC6, UQCR11, UQCRB, UQCRB-AS1, UQCRBP2, UQCRC1, UQCRC2, UQCRQ, URAHP, URB1, URB2, URGCP, UROC1, UROD, UROS, USF1, USF1P1, USF2, USH1G,
USH2A-AS2, USHBP1, USP1, USP11, USP13, USP14, USP15, USP17L18, USP17L24, USP2, USP2-AS1, USP20, USP21, USP24, USP25, USP28, USP3, USP30, USP31, USP32, USP33, USP35, USP37, USP38, USP38-DT,
USP39, USP4, USP42, USP44, USP46, USP48, USP53, USP54, USP6NL, USP6NL-AS1, USP7, USP8, USP9X, UTP11, UTP18, UTP23, UTP25, UTP3, UTP4, UTRN, UTS2B, UVSSA, UXT, VAC14, VAMP1,
VAMP3, VANGL1, VANGL2, VAPA, VARS1, VARS2, VASH1, VASP, VAT1, Vault, Vault-3, VAV1, VAV2, VCAN, VCP, VCPIP1, VCPKMT, VDAC1P13, VDAC2, VDAC3, VEGFA, VEPH1, VEZF1, VEZT, VGF,
VGLL3, VGLL4, VHL, VILL, VIM, VIM-AS1, VIRMA, VIRMA-DT, VKORC1, VLDLR, VLDLR-AS1, VMA21, VMA22, VMP1, VN1R38P, VN1R67P, VN1R71P, VN1R90P, VN1R93P, VOPP1, VPS13B, VPS13B-DT, VPS13C, VPS13D, VPS16,
VPS18, VPS25, VPS26A, VPS28, VPS29, VPS33A, VPS35L, VPS36, VPS37B, VPS37C, VPS37D, VPS39, VPS41, VPS45, VPS4A, VPS50, VPS51, VPS51P4, VPS52, VPS72, VPS8, VPS9D1, VRK3, VRTN, VSIG10,
VSTM2L, VSTM4, VTA1, VTI1A, VTI1B, VTN, VTRNA1-1, VTRNA1-2, VTRNA1-3, VTRNA2-1, VWA5A, VWA5B2, VWA7, VWA8, VWA8-AS1, VWC2L, VWDE, VWFP1, VXN, WAC, WARS1, WARS2, WASF2, WASHC4, WASHC5,
WASL, WASL-DT, WBP11, WBP2, WBP4, WDFY1, WDFY3, WDFY4, WDPCP, WDR11, WDR11-DT, WDR13, WDR19, WDR20, WDR24, WDR25, WDR26, WDR27, WDR3, WDR31, WDR33, WDR35, WDR35-DT, WDR36, WDR4,
WDR41, WDR43, WDR45B, WDR47, WDR48, WDR49, WDR5, WDR53, WDR55, WDR59, WDR6, WDR64, WDR70, WDR72, WDR74, WDR81, WDR83, WDR83OS, WDR86-AS1, WDR89, WDR90, WDR93, WEE1, WEE2-AS1, WFDC2,
WFDC21P, WFDC3, WHAMM, WHRN, WIF1, WIPF2, WIZ, WNK2, WNK4, WNT1, WNT10A, WNT11, WNT2B, WNT3, WNT3A, WNT4, WNT5A, WNT5B, WNT7A, WNT9B, WRAP53, WSB1, WSB2, WSCD1, WSCD2,
WT1, WT1-AS, WTAP, WWC1, WWC2, WWC2-AS1, WWOX, WWOX-AS1, WWP1, WWP1-AS1, WWP2, WWTR1, WWTR1-AS1, XAB2, XCR1, XIRP2, XIST, XK, XKR4-AS1, XKR6, XKR9, XPC, XPNPEP1, XPO6, XPO7,
XPOT, XPOTP1, XRCC1, XRCC6, XRCC6P3, XRCC6P4, XRN1, XRRA1, XTBD1, XXYLT1, XYLB, XYLT2, YAE1, YAE1-DT, YAF2, YAP1, YARS1, YBEY, YBX2, YBX3, YDJC, YEATS2, YIF1A, YIF1B, YIPF2,
YJU2, YJU2B, YKT6, YLPM1, YME1L1, YPEL1, YPEL3, YPEL4, YPEL5, YTHDC1, YTHDC2, YTHDF2, YTHDF3, YWHAG, YWHAQ, YWHAZ, YY1, Y_RNA, Z82244.2, Z94721.1, Z95114.4, Z97653.1, Z98884.1, Z98884.2, Z98949.3,
Z99572.1, Z99774.1, Z99916.1, Z99943.1, ZACN, ZBBX, ZBED11, ZBED3-AS1, ZBED5, ZBED5-AS1, ZBED6, ZBED8L, ZBP1, ZBTB12, ZBTB14, ZBTB17, ZBTB20, ZBTB26, ZBTB3, ZBTB32, ZBTB33, ZBTB34, ZBTB35, ZBTB37, ZBTB38,
ZBTB40, ZBTB41, ZBTB42, ZBTB43, ZBTB44, ZBTB45, ZBTB9, ZC2HC1A, ZC2HC1C, ZC3H11A, ZC3H12C, ZC3H12D, ZC3H13, ZC3H14, ZC3H3, ZC3H4, ZC3H7A, ZC3H7B, ZC3HAV1, ZC3HAV1L, ZC3HC1, ZCCHC10, ZCCHC10P1, ZCCHC2, ZCCHC24,
ZCCHC4, ZCCHC7, ZCCHC9, ZCWPW2, ZDHHC1, ZDHHC12, ZDHHC13, ZDHHC17, ZDHHC24, ZDHHC3, ZDHHC5, ZDHHC6, ZDHHC7, ZDHHC8, ZDHHC8BP, ZEB2, ZEB2-AS1, ZER1, ZFAND1, ZFAND2A, ZFAND2A-DT, ZFAND3, ZFAS1, ZFAT, ZFAT-AS1,
ZFHX4, ZFHX4-AS1, ZFP1, ZFP28, ZFP3, ZFP3-DT, ZFP30, ZFP36L1, ZFP36L2, ZFP37, ZFP41, ZFP62, ZFP64, ZFP69, ZFP90, ZFPL1, ZFPM1, ZFPM2, ZFR, ZFR2, ZFTRAF1, ZFX, ZFX-AS1, ZFYVE1, ZFYVE16,
ZFYVE19, ZFYVE21, ZFYVE26, ZFYVE27, ZFYVE28, ZFYVE9, ZGPAT, ZHX1, ZHX3, ZIC4, ZIK1, ZIM2-AS1, ZIM3, ZKSCAN1, ZKSCAN4, ZKSCAN5, ZKSCAN8, ZMAT1, ZMAT3, ZMAT4, ZMIZ1, ZMIZ1-AS1, ZMIZ2, ZMPSTE24, ZMYM2,
ZMYM3, ZMYM4, ZMYM6, ZMYND10, ZMYND19, ZNF10, ZNF101, ZNF106, ZNF114, ZNF12, ZNF121, ZNF124, ZNF133, ZNF134, ZNF138, ZNF140, ZNF141, ZNF143, ZNF143-AS1, ZNF148, ZNF16, ZNF165, ZNF169, ZNF17, ZNF174,
ZNF175, ZNF18, ZNF182, ZNF19, ZNF195, ZNF20, ZNF200, ZNF205, ZNF207, ZNF208, ZNF211, ZNF212, ZNF213, ZNF213-AS1, ZNF217, ZNF219, ZNF22-AS1, ZNF221, ZNF226, ZNF227, ZNF23, ZNF230, ZNF230-DT, ZNF233, ZNF234,
ZNF239, ZNF25, ZNF25-DT, ZNF250, ZNF252P, ZNF253, ZNF256, ZNF26, ZNF260, ZNF263, ZNF264, ZNF266, ZNF268, ZNF274, ZNF276, ZNF277, ZNF280A, ZNF280B, ZNF280C, ZNF280D, ZNF281, ZNF283, ZNF285, ZNF286A, ZNF292,
ZNF296, ZNF3, ZNF300, ZNF302, ZNF311, ZNF317P1, ZNF322, ZNF324, ZNF324B, ZNF326, ZNF331, ZNF333, ZNF334, ZNF34, ZNF341, ZNF341-AS1, ZNF343, ZNF346, ZNF35, ZNF350, ZNF354A, ZNF354B, ZNF354C, ZNF37BP, ZNF37CP,
ZNF384, ZNF385A, ZNF385B, ZNF385D, ZNF391, ZNF394, ZNF395, ZNF398, ZNF407, ZNF408, ZNF41, ZNF410, ZNF414, ZNF416, ZNF417, ZNF419, ZNF420, ZNF423, ZNF425, ZNF426, ZNF426-DT, ZNF432, ZNF433-AS1, ZNF436, ZNF436-AS1,
ZNF44, ZNF440, ZNF442, ZNF443, ZNF445, ZNF451, ZNF454, ZNF460, ZNF461, ZNF462, ZNF470, ZNF471, ZNF473, ZNF474, ZNF475, ZNF480, ZNF484, ZNF485, ZNF487, ZNF488, ZNF490, ZNF496, ZNF497, ZNF500, ZNF503,
ZNF503-AS1, ZNF503-AS2, ZNF507, ZNF510, ZNF511, ZNF513, ZNF517, ZNF518A, ZNF519P4, ZNF521, ZNF524, ZNF527, ZNF529, ZNF530, ZNF542P, ZNF543, ZNF544, ZNF546, ZNF548, ZNF551, ZNF554, ZNF555, ZNF556, ZNF561, ZNF561-AS1,
ZNF562, ZNF564, ZNF566, ZNF569, ZNF57, ZNF570, ZNF574, ZNF576, ZNF577, ZNF579, ZNF580, ZNF581, ZNF582, ZNF582-DT, ZNF584, ZNF585A, ZNF585B, ZNF586, ZNF587B, ZNF589, ZNF592, ZNF594, ZNF594-DT, ZNF595, ZNF596,
ZNF599, ZNF605, ZNF606, ZNF607, ZNF609, ZNF610, ZNF611, ZNF613, ZNF614, ZNF615, ZNF618, ZNF619, ZNF620, ZNF622, ZNF623, ZNF627, ZNF628, ZNF638, ZNF639, ZNF644, ZNF646, ZNF649, ZNF649-AS1, ZNF652-AS1, ZNF655,
ZNF662, ZNF668, ZNF669, ZNF670, ZNF670-ZNF695, ZNF671, ZNF672, ZNF675, ZNF678, ZNF682, ZNF683, ZNF684, ZNF687, ZNF688, ZNF689, ZNF691, ZNF691-DT, ZNF692, ZNF692-DT, ZNF7, ZNF702P, ZNF704, ZNF708, ZNF709, ZNF718,
ZNF721, ZNF724, ZNF727, ZNF729, ZNF736, ZNF737, ZNF74, ZNF746, ZNF75A, ZNF76, ZNF761, ZNF766, ZNF767P, ZNF768, ZNF770, ZNF775, ZNF775-AS1, ZNF777, ZNF780B, ZNF782, ZNF783, ZNF785, ZNF786, ZNF79, ZNF790-AS1,
ZNF791, ZNF800, ZNF805, ZNF808, ZNF821, ZNF829, ZNF830, ZNF837, ZNF839, ZNF84, ZNF84-DT, ZNF841, ZNF843, ZNF850, ZNF850-DT, ZNF852, ZNF875, ZNF878, ZNF879, ZNF888, ZNF891, ZNF892, ZNF92, ZNFX1, ZNHIT2,
ZNHIT3, ZNHIT6, ZNNT1, ZNRF2, ZNRF3, ZNRF3-AS1, ZP3, ZPLD2P, ZSCAN1, ZSCAN12, ZSCAN16-AS1, ZSCAN18, ZSCAN2, ZSCAN21, ZSCAN23, ZSCAN25, ZSCAN26, ZSCAN31, ZSCAN32, ZSCAN5A, ZSCAN5A-AS1, ZSCAN9, ZSWIM4, ZSWIM7, ZUP1,
ZWILCH, ZYG11A
